Organism: Danio rerio
Source: Alliance of Genome Resources disease annotations
Evidence codes: IEA electronic annotation

Associated genes (1):
- gcm2 (GCM transcription factor 2): implicated via orthology, IEA based on GCM2 (Hsa)

Disease: familial isolated hypoparathyroidism 2
A familial isolated hypoparathyroidism that has material basis in homozygous mutation in the glial cells missing transcription factor-2 GCM2 gene on chromosome 6p24. Some patients have been reported with heterozygous mutations in the GCM2 gene.
Identifier: DOID:0061151
Synonyms: FIH2
Parent terms: is a autosomal dominant disease; is a autosomal recessive disease; is a familial isolated hypoparathyroidism
